# UMP salvage

Organism: Sus scrofa
Source: Gene Ontology annotations
Aspect: biological process
Evidence codes: IEA electronic annotation

Any process which produces UMP, uridine monophosphate, from derivatives of it (e.g. cytidine, uridine, cytosine) without de novo synthesis.

Genes annotated directly: involved in, IEA (6):
- CDA (cytidine deaminase)
- UCK1 (uridine-cytidine kinase 1)
- UCK2 (uridine-cytidine kinase 2)
- UCKL1 (uridine-cytidine kinase 1 like 1)
- UPP1 (uridine phosphorylase 1)
- UPP2 (uridine phosphorylase 2)

Identifier: GO:0044206
Synonyms: UMP biosynthesis via nucleoside salvage pathway; UMP biosynthetic process via nucleoside salvage pathway
Parent terms: is a UMP biosynthetic process; is a pyrimidine ribonucleotide salvage
